Gene list: FTH1
Species: Homo sapiens
Database: Harmonizome dataset NURSA Protein-Protein Interactions
Description: ferritin, heavy polypeptide 1. This gene encodes the heavy subunit of ferritin, the major intracellular iron storage protein in prokaryotes and eukaryotes. It is composed of 24 subunits of the heavy and light ferritin chains. Variation in ferritin subunit composition may affect the rates of iron uptake and release in different tissues. A major function of ferritin is the storage of iron in a soluble and nontoxic state. Defects in ferritin proteins are associated with several neurodegenerative diseases. This gene has multiple pseudogenes. Several alternatively spliced transcript variants have been observed, but their biological validity has not been determined. [provided by RefSeq, Jul 2008] (NCBI Entrez Gene Database, 2495)
Link: http://www.ncbi.nlm.nih.gov/gene/2495
Set type: interacting protein
Association: protein-protein associations by co-occurrence of proteins in complexes recovered using IP-MS
Measurement: protein complex by immuno-precipitation followed by mass spectrometry

Genes (4):
- PEBP1 (phosphatidylethanolamine binding protein 1)
- PGAM1 (phosphoglycerate mutase 1)
- FTL (ferritin light chain)
- SHMT1 (serine hydroxymethyltransferase 1)
